Organism: Mus musculus
Source: Mouse Genome Informatics, Mammalian Phenotype annotations of single-gene genotypes

Genes whose perturbation gives this phenotype (4):
- Dact1 (dishevelled-binding antagonist of beta-catenin 1): Dact1<tm1.1Bnrc>/Dact1<tm1.1Bnrc> PMID:23696638
- Sp8 (trans-acting transcription factor 8): Sp8<tm1Smb>/Sp8<tm1Smb> PMID:23358455
- Sestd1 (SEC14 and spectrin domains 1): Sestd1<tm1.1Bnrc>/Sestd1<tm1.1Bnrc> PMID:23696638
- Ripk4 (receptor-interacting serine-threonine kinase 4): Ripk4<tm1Pmh>/Ripk4<tm1Pmh> PMID:25430793

Further genes annotated to more specific terms (3):
Cyp26a1, Ror2, Wnt5a

Phenotype: abnormal genital tubercle morphology
any structural anomaly of the embryonic anlage of the external genitalia, which emerges as paired swellings ventral to the cloacal membrane, is proposed to be derived from all three germ layers, and gives rise to the penis, clitoris, scrotum, labia, and foreskin; GT development is indistinguishable in male and female mouse embryos until approximately E16, when the urethral plate begins to be masculinized to form the penile urethra, marking the beginning of an androgen-dependent phase of sexual differentiation
Identifier: MP:0011771
Synonyms: abnormal phallic tubercle morphology
Parent terms: is a abnormal reproductive system development
Child terms with annotated genes: genital tubercle hypoplasia (4)
